# GO0061180 mammary gland epithelium development

Organism: Homo sapiens
Source: miEAA, miRWalk GO mature

microRNAs (12):
hsa-miR-222-3p, hsa-miR-181a-5p, hsa-miR-375-3p, hsa-miR-195-5p, hsa-miR-1301-3p, hsa-miR-16-5p, hsa-miR-192-5p, hsa-miR-124-3p, hsa-miR-215-5p, hsa-miR-29c-3p, hsa-miR-135a-5p, hsa-miR-335-5p
